# PH-797804

Organism: Homo sapiens
Source: DGIdb

Targets (5):
- MAPK11 (mitogen-activated protein kinase 11): inhibitor; GuideToPharmacology, TdgClinicalTrial
- MAPK12 (mitogen-activated protein kinase 12): DTC, TdgClinicalTrial
- MAPK13 (mitogen-activated protein kinase 13): TdgClinicalTrial
- MAPK14 (mitogen-activated protein kinase 14): inhibitor; ChEMBL, GuideToPharmacology, TdgClinicalTrial
- ROCK2 (Rho associated coiled-coil containing protein kinase 2): DTC
